microRNA set: Tcf7l2
Species: Rattus norvegicus
Database: miEAA, TransmiR Transcription factors precursor

microRNAs (1):
rno-mir-122
